# regulation of reciprocal meiotic recombination (GO:0010520)

Organism: Saccharomyces cerevisiae
Source: YeastEnrichr library GO Biological Process 2018
Set type: genes annotated to a Gene Ontology biological process

Genes (11):
CSM4, MMS4, MSH2, NDJ1, RPD3, SET2, SGS1, SLX4, SPO16, SWI6, ZIP1
